# neutral sphingomyelin phosphodiesterase activity

Organism: Canis lupus familiaris
Source: Gene Ontology annotations
Aspect: molecular function
Evidence codes: IEA electronic annotation

Catalysis of the reaction: H2O + sphingomyelin = ceramide + choline phosphate + H+ in a neutral environment.

Genes annotated directly (1):
- SMPD3 (sphingomyelin phosphodiesterase 3): enables, IEA

Identifier: GO:0061751
Synonyms: neutral SMase; neutral sphingomyelinase
Parent terms: is a sphingomyelin phosphodiesterase activity
